Organism: Macaca mulatta
Source: Gene Ontology annotations
Aspect: biological process
Evidence codes: IEA electronic annotation

Genes annotated directly (1):
- FBH1 (F-box DNA helicase 1): involved in, IEA

GO term: response to intra-S DNA damage checkpoint signaling
A process that occurs in response to signals generated as a result of intra-S DNA damage checkpoint signaling.
Identifier: GO:0072429
Synonyms: intra-S DNA damage checkpoint effector process; response to signal involved in intra-S DNA damage checkpoint
Parent terms: is a response to DNA damage checkpoint signaling
